Organism: Rattus norvegicus
Source: Rat Genome Database, Mammalian Phenotype annotations

Genes whose perturbation gives this phenotype (1):
- Ddr1 (discoidin domain receptor tyrosine kinase 1): PMID:28199848

Phenotype: abnormal cutaneous collagen fibril morphology
any structural anomaly of the connective tissue bundles in the extracellular matrix of skin tissue that are composed of collagen, and play a role in skin strength and elasticity
Identifier: MP:0008438
Synonyms: abnormal dermal collagen fiber morphology; abnormal dermal collagen fibre morphology; abnormal dermal collagen fibril morphology
Parent terms: is a abnormal skin morphology
